GO term: polarized secretion of basement membrane proteins in epithelium
Species: Gallus gallus
Database: Gene Ontology annotations
Description: The basement membrane constituent secretion in which there is a restriction or targeting of basement membrane proteins for controlled release on the basal side of polarized epithelium.
Identifier: GO:0061865
Parent terms: is a basement membrane constituent secretion
Aspect: biological process
Evidence codes: IEA electronic annotation

Genes annotated directly (1):
- PRICKLE1 (prickle planar cell polarity protein 1): involved in, IEA
